Organism: Saccharomyces cerevisiae S288C
Source: Saccharomyces Genome Database phenotype annotations (part 3 of 3)

Genes whose perturbation gives this phenotype, continued:
- GLC8 (PP1-complex regulatory subunit GLC8): null, homozygous diploid, competitive growth PMID:23103169
- ATP7: null, homozygous diploid, competitive growth PMID:23103169
- PTC1: null, homozygous diploid, competitive growth PMID:23103169
- BFR1: null, homozygous diploid, competitive growth PMID:23103169
- YNL235C: null, homozygous diploid, competitive growth PMID:23103169
- YNL120C: null, homozygous diploid, competitive growth PMID:23103169
- ETR1: null, homozygous diploid, competitive growth PMID:23103169
- ATP22: null, homozygous diploid, competitive growth PMID:23103169
- SWI3: null, homozygous diploid, competitive growth PMID:23103169
- YPT31: null, homozygous diploid, competitive growth PMID:23103169
- PAF1: null, homozygous diploid, competitive growth PMID:23103169
- LMO1: null, homozygous diploid, competitive growth PMID:23103169
- RAM1: null, homozygous diploid, competitive growth PMID:23103169
- RSM24: null, homozygous diploid, competitive growth PMID:23103169
- GCS1: null, homozygous diploid, competitive growth PMID:23103169
- UTH1: null, homozygous diploid, competitive growth PMID:23103169
- PUS1: null, homozygous diploid, competitive growth PMID:23103169
- SMI1: null, homozygous diploid, competitive growth PMID:23103169
- SIN3: null, homozygous diploid, competitive growth PMID:23103169
- SLX8: null, homozygous diploid, competitive growth PMID:23103169
- QRI7: null, homozygous diploid, competitive growth PMID:23103169
- LDB18: null, homozygous diploid, competitive growth PMID:23103169
- SRB5: null, homozygous diploid, competitive growth PMID:23103169
- DYN3: null, homozygous diploid, competitive growth PMID:23103169
- ELF1: null, homozygous diploid, competitive growth PMID:23103169
- MDM34: null, homozygous diploid, competitive growth PMID:23103169
- ARP8: null, homozygous diploid, competitive growth PMID:23103169
- LST4: null, homozygous diploid, competitive growth PMID:23103169
- AIM26: null, homozygous diploid, competitive growth PMID:23103169
- YDL118W: null, homozygous diploid, competitive growth PMID:23103169
- PAC11: null, homozygous diploid, competitive growth PMID:23103169
- YPR099C (uncharacterized protein): null, homozygous diploid, competitive growth PMID:23103169
- TRS33: null, homozygous diploid, competitive growth PMID:23103169
- UFO1: null, homozygous diploid, competitive growth PMID:23103169
- YLR202C: null, homozygous diploid, competitive growth PMID:23103169
- RPL14A: null, homozygous diploid, competitive growth PMID:23103169
- MRE11: null, homozygous diploid, competitive growth PMID:23103169
- CST6: null, homozygous diploid, competitive growth PMID:23103169
- YEL008W: null, homozygous diploid, competitive growth PMID:23103169
- FBP1: null, homozygous diploid, competitive growth PMID:23103169
- GIN4: null, homozygous diploid, competitive growth PMID:23103169
- RGA1: null, homozygous diploid, competitive growth PMID:23103169
- MSY1: null, homozygous diploid, competitive growth PMID:23103169
- FLC2: null, homozygous diploid, competitive growth PMID:23103169
- RAD51: null, homozygous diploid, competitive growth PMID:23103169
- DIP5: null, homozygous diploid, competitive growth PMID:23103169
- PAC1: null, homozygous diploid, competitive growth PMID:23103169
- ASF1: null, homozygous diploid, competitive growth PMID:23103169
- ASC1: null, homozygous diploid, competitive growth PMID:23103169
- DBR1: null, homozygous diploid, competitive growth PMID:23103169
- DBF2: null, homozygous diploid, competitive growth PMID:23103169
- SLS1: null, homozygous diploid, competitive growth PMID:23103169
- MRP13: null, homozygous diploid, competitive growth PMID:23103169
- YDL032W: null, homozygous diploid, competitive growth PMID:23103169
- COX8 (cytochrome c oxidase subunit VIII): null, homozygous diploid, competitive growth PMID:23103169
- YML101C-A: null, homozygous diploid, competitive growth PMID:23103169
- SHS1: null, homozygous diploid, competitive growth PMID:23103169
- YLR358C: null, homozygous diploid, competitive growth PMID:23103169
- SAC3: null, homozygous diploid, competitive growth PMID:23103169
- RSM27: null, homozygous diploid, competitive growth PMID:23103169
- GDS1: null, homozygous diploid, competitive growth PMID:23103169
- MRPL4: null, homozygous diploid, competitive growth PMID:23103169
- VMA7: null, homozygous diploid, competitive growth PMID:23103169
- DEG1: null, homozygous diploid, competitive growth PMID:23103169
- NTG2: null, homozygous diploid, competitive growth PMID:23103169
- ECM1: null, homozygous diploid, competitive growth PMID:23103169
- VMA22: null, homozygous diploid, competitive growth PMID:23103169
- SWA2: null, homozygous diploid, competitive growth PMID:23103169
- MNN11: null, homozygous diploid, competitive growth PMID:23103169
- SOK2: null, homozygous diploid, competitive growth PMID:23103169
- YIL067C: null, homozygous diploid, competitive growth PMID:23103169
- YPR123C: null, homozygous diploid, competitive growth PMID:23103169
- NGL2: null, homozygous diploid, competitive growth PMID:23103169
- MSR1: null, homozygous diploid, competitive growth PMID:23103169
- RPS8A (40S ribosomal protein eS8 RPS8A): null, homozygous diploid, competitive growth PMID:23103169
- HSL7: null, homozygous diploid, competitive growth PMID:23103169
- ACB1: null, homozygous diploid, competitive growth PMID:23103169
- MGR1: null, homozygous diploid, competitive growth PMID:23103169
- UPA1: null, homozygous diploid, competitive growth PMID:23103169
- AIM10: null, homozygous diploid, competitive growth PMID:23103169
- LOA1: null, homozygous diploid, competitive growth PMID:23103169
- OCT1: null, homozygous diploid, competitive growth PMID:23103169
- YBR226C: null, homozygous diploid, competitive growth PMID:23103169
- DIA4: null, homozygous diploid, competitive growth PMID:23103169
- UME1: null, homozygous diploid, competitive growth PMID:23103169
- AIM11 (Aim11p): null, homozygous diploid, competitive growth PMID:23103169
- RPL37B: null, homozygous diploid, competitive growth PMID:23103169
- ATP2: null, homozygous diploid, competitive growth PMID:23103169
- VTS1: null, homozygous diploid, competitive growth PMID:23103169
- MSS116: null, homozygous diploid, competitive growth PMID:23103169
- PRE9: null, homozygous diploid, competitive growth PMID:23103169
- BNI1: null, homozygous diploid, competitive growth PMID:23103169
- NAT3: null, homozygous diploid, competitive growth PMID:23103169
- VMA4: null, homozygous diploid, competitive growth PMID:23103169
- MHR1: null, homozygous diploid, competitive growth PMID:23103169
- MRPL10: null, homozygous diploid, competitive growth PMID:23103169
- QRI5: null, homozygous diploid, competitive growth PMID:23103169
- UPS1: null, homozygous diploid, competitive growth PMID:23103169
- TRS65: null, homozygous diploid, competitive growth PMID:23103169
- YBR174C: null, homozygous diploid, competitive growth PMID:23103169
- APQ13: null, homozygous diploid, competitive growth PMID:23103169
- ANR2: null, homozygous diploid, competitive growth PMID:23103169
- YJR079W (uncharacterized protein): null, homozygous diploid, competitive growth PMID:23103169
- AFG3: null, homozygous diploid, competitive growth PMID:23103169
- UBP13: null, homozygous diploid, competitive growth PMID:23103169
- RPL2A (60S ribosomal protein uL2 RPL2A): null, homozygous diploid, competitive growth PMID:23103169
- TSR2: null, homozygous diploid, competitive growth PMID:23103169
- YTA7: null, homozygous diploid, competitive growth PMID:23103169
- PUB1: null, homozygous diploid, competitive growth PMID:23103169
- YGR228W: null, homozygous diploid, competitive growth PMID:23103169
- FYV4: null, homozygous diploid, competitive growth PMID:23103169
- LST7 (Lst7p): null, homozygous diploid, competitive growth PMID:23103169
- COX20: null, homozygous diploid, competitive growth PMID:23103169
- YDR149C: null, homozygous diploid, competitive growth PMID:23103169
- FUN12: null, homozygous diploid, competitive growth PMID:23103169
- ERG6: null, homozygous diploid, competitive growth PMID:23103169
- COQ4: null, homozygous diploid, competitive growth PMID:23103169
- YLR171W: null, homozygous diploid, competitive growth PMID:23103169
- RPL34A: null, homozygous diploid, competitive growth PMID:23103169
- APL2: null, homozygous diploid, competitive growth PMID:23103169
- MOT3: null, homozygous diploid, competitive growth PMID:23103169
- DIA2: null, homozygous diploid, competitive growth PMID:23103169
- PPM1: null, homozygous diploid, competitive growth PMID:23103169
- GTA1: null, homozygous diploid, competitive growth PMID:23103169
- MDM12: null, homozygous diploid, competitive growth PMID:23103169
- NPT1: null, homozygous diploid, competitive growth PMID:23103169
- LIP2: null, homozygous diploid, competitive growth PMID:23103169
- RPL35A: null, homozygous diploid, competitive growth PMID:23103169
- PET20: null, homozygous diploid, competitive growth PMID:23103169
- YHL005C: null, homozygous diploid, competitive growth PMID:23103169
- DUF1: null, homozygous diploid, competitive growth PMID:23103169
- NOT3 (CCR4-NOT core subunit NOT3): null, homozygous diploid, competitive growth PMID:23103169
- SIC1: null, homozygous diploid, competitive growth PMID:23103169
- YPT6: null, homozygous diploid, competitive growth PMID:23103169
- VPS16: null, homozygous diploid, competitive growth PMID:23103169
- PET54 (Pet54p): null, homozygous diploid, competitive growth PMID:23103169
- CTI6: null, homozygous diploid, competitive growth PMID:23103169
- PEX32: null, homozygous diploid, competitive growth PMID:23103169
- PKR1: null, homozygous diploid, competitive growth PMID:23103169
- CLC1: null, homozygous diploid, competitive growth PMID:23103169
- RSM22: null, homozygous diploid, competitive growth PMID:23103169
- MET16: null, homozygous diploid, competitive growth PMID:23103169
- LIA1: null, homozygous diploid, competitive growth PMID:23103169
- JNM1: null, homozygous diploid, competitive growth PMID:23103169
- MDM30: null, homozygous diploid, competitive growth PMID:23103169
- PFK2: null, homozygous diploid, competitive growth PMID:23103169
- MRP2 (mitochondrial 37S ribosomal protein uS14m MRP2): null, homozygous diploid, competitive growth PMID:23103169
- YBR220C: null, homozygous diploid, competitive growth PMID:23103169
- MRPL38: null, homozygous diploid, competitive growth PMID:23103169
- DUR12: null, homozygous diploid, competitive growth PMID:23103169
- RAD50: null, homozygous diploid, competitive growth PMID:23103169
- RPL37A: null, homozygous diploid, competitive growth PMID:23103169
- LSM6: null, homozygous diploid, competitive growth PMID:23103169
- MDM31: null, homozygous diploid, competitive growth PMID:23103169
- COX10: null, homozygous diploid, competitive growth PMID:23103169
- RPL16B: null, homozygous diploid, competitive growth PMID:23103169
- DCW1: null, homozygous diploid, competitive growth PMID:23103169
- BUD31: null, homozygous diploid, competitive growth PMID:23103169
- YLR235C: null, homozygous diploid, competitive growth PMID:23103169
- YML089C: null, homozygous diploid, competitive growth PMID:23103169
- PPT2 (holo-): null, homozygous diploid, competitive growth PMID:23103169
- PET494 (Pet494p): null, homozygous diploid, competitive growth PMID:23103169
- MTC7: null, homozygous diploid, competitive growth PMID:23103169
- VIK1: null, homozygous diploid, competitive growth PMID:23103169
- LCB5 (sphinganine kinase LCB5): null, homozygous diploid, competitive growth PMID:23103169
- VAM3: null, homozygous diploid, competitive growth PMID:23103169
- RPS9B (40S ribosomal protein uS4 RPS9B): null, homozygous diploid, competitive growth PMID:23103169
- HDA3: null, homozygous diploid, competitive growth PMID:23103169
- UBA4: null, homozygous diploid, competitive growth PMID:23103169
- COA6: null, homozygous diploid, competitive growth PMID:23103169
- NNF2 (Nnf2p): null, homozygous diploid, competitive growth PMID:23103169
- RSC1 (RSC subunit protein RSC1): null, homozygous diploid, competitive growth PMID:23103169
- MRPL25: null, homozygous diploid, competitive growth PMID:23103169
- VPS70: null, homozygous diploid, competitive growth PMID:23103169
- MNN10 (alpha-1,6-mannosyltransferase): null, homozygous diploid, competitive growth PMID:23103169
- HMI1: null, homozygous diploid, competitive growth PMID:23103169
- ANY1: null, homozygous diploid, competitive growth PMID:23103169
- MRPL20: null, homozygous diploid, competitive growth PMID:23103169
- OPI1: null, homozygous diploid, competitive growth PMID:23103169
- ACF4: null, homozygous diploid, competitive growth PMID:23103169
- LSM1: null, homozygous diploid, competitive growth PMID:23103169
- VMS1: null, homozygous diploid, competitive growth PMID:23103169
- MCY1: null, homozygous diploid, competitive growth PMID:23103169
- MRPL39: null, homozygous diploid, competitive growth PMID:23103169
- MKC7: null, homozygous diploid, competitive growth PMID:23103169
- SOK1: null, homozygous diploid, competitive growth PMID:23103169
- GAS1: null, homozygous diploid, competitive growth PMID:23103169
- MUB1: null, homozygous diploid, competitive growth PMID:23103169
- POR1: null, homozygous diploid, competitive growth PMID:23103169
- YOR333C: null, homozygous diploid, competitive growth PMID:23103169
- MMS1 (Mms1p): null, homozygous diploid, competitive growth PMID:23103169
- BUD16: null, homozygous diploid, competitive growth PMID:23103169
- IMP2: null, homozygous diploid, competitive growth PMID:23103169
- LEA1 (U2 snRNP complex subunit LEA1): null, homozygous diploid, competitive growth PMID:23103169
- WHI3: null, homozygous diploid, competitive growth PMID:23103169
- YDL062W: null, homozygous diploid, competitive growth PMID:23103169
- YGL218W: null, homozygous diploid, competitive growth PMID:23103169
- EAF7: null, homozygous diploid, competitive growth PMID:23103169
- OPI11: null, homozygous diploid, competitive growth PMID:23103169
- RPS28B: null, homozygous diploid, competitive growth PMID:23103169
- GEP3: null, homozygous diploid, competitive growth PMID:23103169
- VMA2: null, homozygous diploid, competitive growth PMID:23103169
- NAT1: null, homozygous diploid, competitive growth PMID:23103169
- ATP4: null, homozygous diploid, competitive growth PMID:23103169
- CRD1: null, homozygous diploid, competitive growth PMID:23103169
- GTR1: null, homozygous diploid, competitive growth PMID:23103169
- MRP20: null, homozygous diploid, competitive growth PMID:23103169
- KHA1: null, homozygous diploid, competitive growth PMID:23103169
- SOH1: null, homozygous diploid, competitive growth PMID:23103169
- ADK1: null, homozygous diploid, competitive growth PMID:23103169
- SIT4: null, homozygous diploid, competitive growth PMID:23103169
- SGF73: null, homozygous diploid, competitive growth PMID:23103169
- STV1: null, homozygous diploid, competitive growth PMID:23103169
- CTF19: null, homozygous diploid, competitive growth PMID:23103169
- DBP7: null, homozygous diploid, competitive growth PMID:23103169
- SPO7: null, homozygous diploid, competitive growth PMID:23103169
- AAD6: null, homozygous diploid, competitive growth PMID:23103169
- MRPL17: null, homozygous diploid, competitive growth PMID:23103169
- COA4: null, homozygous diploid, competitive growth PMID:23103169
- YBL100C: null, homozygous diploid, competitive growth PMID:23103169
- VPH1: null, homozygous diploid, competitive growth PMID:23103169
- MON1: null, homozygous diploid, competitive growth PMID:23103169
- MOT2: null, homozygous diploid, competitive growth PMID:23103169
- IKI3: null, homozygous diploid, competitive growth PMID:23103169
- TRM1: null, homozygous diploid, competitive growth PMID:23103169
- GET2: null, homozygous diploid, competitive growth PMID:23103169
- ARO2: null, homozygous diploid, competitive growth PMID:23103169
- SNF2: null, homozygous diploid, competitive growth PMID:23103169
- NBP2 (adaptor protein NBP2): null, homozygous diploid, competitive growth PMID:23103169
- PYC1: null, homozygous diploid, competitive growth PMID:23103169
- RPL2B: null, homozygous diploid, competitive growth PMID:23103169
- TFC3: null, homozygous diploid, competitive growth PMID:23103169
- CTK1: null, homozygous diploid, competitive growth PMID:23103169
- YNL226W: null, homozygous diploid, competitive growth PMID:23103169
- MRPL49: null, homozygous diploid, competitive growth PMID:23103169
- YMR057C: null, homozygous diploid, competitive growth PMID:23103169
- ARD1: null, homozygous diploid, competitive growth PMID:23103169
- YOR325W: null, homozygous diploid, competitive growth PMID:23103169
- ADO1: null, homozygous diploid, competitive growth PMID:23103169
- ERG3: null, homozygous diploid, competitive growth PMID:23103169
- KAP120: null, homozygous diploid, competitive growth PMID:23103169
- AVT5: null, homozygous diploid, competitive growth PMID:23103169
- YLR169W: null, homozygous diploid, competitive growth PMID:23103169
- YML090W: null, homozygous diploid, competitive growth PMID:23103169
- YKL118W: null, homozygous diploid, competitive growth PMID:23103169
- VMA11: null, homozygous diploid, competitive growth PMID:23103169
- YNL043C: null, homozygous diploid, competitive growth PMID:23103169
- NAM2 (leucine--tRNA ligase NAM2): null, homozygous diploid, competitive growth PMID:23103169
- BRE2: null, homozygous diploid, competitive growth PMID:23103169
- PUF6: null, homozygous diploid, competitive growth PMID:23103169
- CST9: null, homozygous diploid, competitive growth PMID:23103169
- VPS3: null, homozygous diploid, competitive growth PMID:23103169
- DOA4: null, homozygous diploid, competitive growth PMID:23103169
- NPL3: null, homozygous diploid, competitive growth PMID:23103169
- RPS17A: null, homozygous diploid, competitive growth PMID:23103169
- PDX3: null, homozygous diploid, competitive growth PMID:23103169
- RTT106 (Rtt106p): null, homozygous diploid, competitive growth PMID:23103169
- YOR331C: null, homozygous diploid, competitive growth PMID:23103169
- ELO3: null, homozygous diploid, competitive growth PMID:23103169
- RNR4: null, homozygous diploid, competitive growth PMID:23103169
- GEP5: null, homozygous diploid, competitive growth PMID:23103169
- RSM7: null, homozygous diploid, competitive growth PMID:23103169
- BTS1: null, homozygous diploid, competitive growth PMID:23103169
- VAM10 (Vam10p): null, homozygous diploid, competitive growth PMID:23103169
- RAD54: null, homozygous diploid, competitive growth PMID:23103169
- YLR111W: null, homozygous diploid, competitive growth PMID:23103169
- VPS36: null, homozygous diploid, competitive growth PMID:23103169
- TUP1: null, homozygous diploid, competitive growth PMID:23103169
- UPA2: null, homozygous diploid, competitive growth PMID:23103169
- DDL1: null, homozygous diploid, competitive growth PMID:23103169
- RML2: null, homozygous diploid, competitive growth PMID:23103169
- MET22: null, homozygous diploid, competitive growth PMID:23103169
- ATG15: null, homozygous diploid, competitive growth PMID:23103169
- PGD1: null, homozygous diploid, competitive growth PMID:23103169
- GCR2: null, homozygous diploid, competitive growth PMID:23103169
- RPL9B: null, homozygous diploid, competitive growth PMID:23103169
- SEC22: null, homozygous diploid, competitive growth PMID:23103169
- SLM4: null, homozygous diploid, competitive growth PMID:23103169
- YAR1: null, homozygous diploid, competitive growth PMID:23103169
- YNL228W: null, homozygous diploid, competitive growth PMID:23103169
- RPB4: null, homozygous diploid, competitive growth PMID:23103169
- PKH2: null, homozygous diploid, competitive growth PMID:23103169
- YMR245W: null, homozygous diploid, competitive growth PMID:23103169
- SSQ1: null, homozygous diploid, competitive growth PMID:23103169
- IMG2: null, homozygous diploid, competitive growth PMID:23103169
- ERG2: null, homozygous diploid, competitive growth PMID:23103169
- RPL21B: null, homozygous diploid, competitive growth PMID:23103169
- CCW12: null, homozygous diploid, competitive growth PMID:23103169
- MAM3: null, homozygous diploid, competitive growth PMID:23103169
- YLR269C: null, homozygous diploid, competitive growth PMID:23103169
- VPS69: null, homozygous diploid, competitive growth PMID:23103169
- APN1 (DNA-(apurinic or apyrimidinic site) lyase APN1): null, homozygous diploid, competitive growth PMID:23103169
- APL5: null, homozygous diploid, competitive growth PMID:23103169
- VPS35: null, homozygous diploid, competitive growth PMID:23103169
- ZEO1: null, homozygous diploid, competitive growth PMID:23103169
- PET191: null, homozygous diploid, competitive growth PMID:23103169
- SNF5: null, homozygous diploid, competitive growth PMID:23103169
- GRE3: null, homozygous diploid, competitive growth PMID:23103169
- MSL1: null, homozygous diploid, competitive growth PMID:23103169
- FRE7 (putative ferric-chelate reductase): null, homozygous diploid, competitive growth PMID:23103169
- YOR302W: null, homozygous diploid, competitive growth PMID:23103169
- RRD1: null, homozygous diploid, competitive growth PMID:23103169
- ECM2: null, homozygous diploid, competitive growth PMID:23103169
- RPL6A: null, homozygous diploid, competitive growth PMID:23103169
- MSH3: null, homozygous diploid, competitive growth PMID:23103169
- ATP11: null, homozygous diploid, competitive growth PMID:23103169
- DID4: null, homozygous diploid, competitive growth PMID:23103169
- YOR309C: null, homozygous diploid, competitive growth PMID:23103169
- RPL27A: null, homozygous diploid, competitive growth PMID:23103169
- IRS4: null, homozygous diploid, competitive growth PMID:23103169
- FRE1: null, homozygous diploid, competitive growth PMID:23103169
- SCO1: null, homozygous diploid, competitive growth PMID:23103169
- ARP5: null, homozygous diploid, competitive growth PMID:23103169
- MGR2: null, homozygous diploid, competitive growth PMID:23103169
- ERG4: null, homozygous diploid, competitive growth PMID:23103169
- NFU1: null, homozygous diploid, competitive growth PMID:23103169
- COX14: null, homozygous diploid, competitive growth PMID:23103169
- QCR7: null, homozygous diploid, competitive growth PMID:23103169
- MTH1: null, homozygous diploid, competitive growth PMID:23103169
- PIH1: null, homozygous diploid, competitive growth PMID:23103169
- SKY1: null, homozygous diploid, competitive growth PMID:23103169
- MTM1: null, homozygous diploid, competitive growth PMID:23103169
- IRC6: null, homozygous diploid, competitive growth PMID:23103169
- RAI1: null, homozygous diploid, competitive growth PMID:23103169
- THP1 (Thp1p): null, homozygous diploid, competitive growth PMID:23103169
- USV1: null, homozygous diploid, competitive growth PMID:23103169
- MRPL27: null, homozygous diploid, competitive growth PMID:23103169
- YGR164W: null, homozygous diploid, competitive growth PMID:23103169
- SYS1: null, homozygous diploid, competitive growth PMID:23103169
- ZUO1: null, homozygous diploid, competitive growth PMID:23103169
- TCA17: null, homozygous diploid, competitive growth PMID:23103169
- SKI3: null, homozygous diploid, competitive growth PMID:23103169
- AGE2 (GTPase-activating protein AGE2): null, homozygous diploid, competitive growth PMID:23103169
- TUM1: null, homozygous diploid, competitive growth PMID:23103169
- SOV1: null, homozygous diploid, competitive growth PMID:23103169
- YNR025C: null, homozygous diploid, competitive growth PMID:23103169
- MRX1: null, homozygous diploid, competitive growth PMID:23103169
- MTF1: null, homozygous diploid, competitive growth PMID:23103169
- YLR184W: null, homozygous diploid, competitive growth PMID:23103169
- RSA1: null, homozygous diploid, competitive growth PMID:23103169
- KNS1: null, homozygous diploid, competitive growth PMID:23103169
- CBF1: null, homozygous diploid, competitive growth PMID:23103169
- TCO89: null, homozygous diploid, competitive growth PMID:23103169
- SAM37: null, homozygous diploid, competitive growth PMID:23103169
- EOS1: null, homozygous diploid, competitive growth PMID:23103169
- MRT4: null, homozygous diploid, competitive growth PMID:23103169
- YNL296W: null, homozygous diploid, competitive growth PMID:23103169
- PPA2: null, homozygous diploid, competitive growth PMID:23103169
- THP2: null, homozygous diploid, competitive growth PMID:23103169
- BER1: null, homozygous diploid, competitive growth PMID:23103169
- IST3: null, homozygous diploid, competitive growth PMID:23103169
- HSP31: null, homozygous diploid, competitive growth PMID:23103169
- COQ9 (ubiquinone biosynthesis protein COQ9): null, homozygous diploid, competitive growth PMID:23103169
- RPL7A (60S ribosomal protein uL30 RPL7A): null, homozygous diploid, competitive growth PMID:23103169
- VPS54: null, homozygous diploid, competitive growth PMID:23103169
- MTF2: null, homozygous diploid, competitive growth PMID:23103169
- ATP1: null, homozygous diploid, competitive growth PMID:23103169
- PET117: null, homozygous diploid, competitive growth PMID:23103169
- CAR1: null, homozygous diploid, competitive growth PMID:23103169
- TAF14: null, homozygous diploid, competitive growth PMID:23103169
- YBL029W: null, homozygous diploid, competitive growth PMID:23103169
- BCS1: null, homozygous diploid, competitive growth PMID:23103169
- EFM6: null, homozygous diploid, competitive growth PMID:23103169
- YOR300W: null, homozygous diploid, competitive growth PMID:23103169
- YML012C-A: null, homozygous diploid, competitive growth PMID:23103169
- MGM101: null, homozygous diploid, competitive growth PMID:23103169
- SNQ2: null, homozygous diploid, competitive growth PMID:23103169
- YLR232W: null, homozygous diploid, competitive growth PMID:23103169

Phenotype: competitive fitness: decreased (ethanol)
Parent terms: is a competitive fitness: decreased
